Organism: Rattus norvegicus
Source: Alliance of Genome Resources disease annotations
Evidence codes: IEA electronic annotation

Associated genes (1):
- Mbl2 (mannose binding lectin 2): marker via orthology, IEA based on MBL2 (Hsa)

Disease: coccidioidomycosis
A primary systemic mycosis that results in systemic fungal infection, has material basis in Coccidioides immitis, transmitted by airborne spores and has symptom conjunctivitis, has symptom arthritis, has symptom chest pain and results in formation of skin nodules.
Identifier: DOID:13450
Synonyms: Coccidioides immitis Infection; Coccidioides immitis infections; Coccidioidomycoses; primary extrapulmonary coccidioidomycosis; San Joaquin Valley Fever; Valley Fever
Parent terms: is a primary systemic mycosis
